Regulator (lncRNA or gene): AC016405.3 (ZHX2 antisense RNA 2)
Species: Homo sapiens
Database: LncTarD

Positively regulated targets (1):
- TET2 (tet methylcytosine dioxygenase 2): Glioblastoma, ceRNA(miR-19a-5p), cell proliferation(-);cell migration(-); PMID 30888082
